# MetJ iModulon

Organism: Vibrio natriegens ATCC 14048
Source: iModulonDB, dataset precise104
Method: independent component analysis of an RNA expression compendium
Expression variance explained: 0.35%

Member genes:
- metR (PN96_RS03890): HTH-type transcriptional regulator MetR [Transcription]
- metE (PN96_RS03895): 5-methyltetrahydropteroyltriglutamate--homocysteine S-methyltransferase [Amino acid transport and metabolism]
- metA (PN96_RS05150): homoserine O-succinyltransferase [Amino acid transport and metabolism]
- metI (PN96_RS10125): ABC transporter permease [Inorganic ion transport and metabolism]
- PN96_RS10995: carbon starvation protein A [Signal transduction mechanisms]
- hutH (PN96_RS17865): histidine ammonia-lyase [Amino acid transport and metabolism]
- PN96_RS17870: urocanate hydratase [Coenzyme transport and metabolism]

Regulator: MetJ
Function: Methionine metabolism; Methionine biosynthesis
Category: Amino acid
Overlap with the known regulon: precision 57%, recall 24%
